# excitatory synapse

Organism: Rattus norvegicus
Source: Gene Ontology annotations
Aspect: cellular component
Evidence codes: IBA biological aspect of ancestor; IC inferred by curator; IDA direct assay; IEA electronic annotation; IMP mutant phenotype; ISO sequence orthology; ISS sequence or structural similarity; NAS non-traceable author statement

A synapse in which an action potential in the presynaptic cell increases the probability of an action potential occurring in the postsynaptic cell.

Genes annotated directly (43):
- Actr3 (actin related protein 3): located in, IDA PMID:18430734
- Adcy8 (adenylate cyclase 8): located in, ISS; ISO
- Afdn (afadin, adherens junction formation factor): located in, IDA PMID:22948147
- Akap5 (A-kinase anchoring protein 5): is active in, IBA | located in, IDA (part of hippocampal neuron) PMID:10939335
- Baiap2 (BAR/IMD domain containing adaptor protein 2): located in, IDA PMID:24639075
- Bsn (bassoon (presynaptic cytomatrix protein)): located in, IDA PMID:19730411
- Cacng3 (calcium voltage-gated channel auxiliary subunit gamma 3): located in, IDA PMID:15001777
- Cntnap2 (contactin associated protein 2): is active in, ISO
- Cyfip1 (cytoplasmic FMR1 interacting protein 1): located in, IDA PMID:24667445; ISO
- Dbn1 (drebrin 1): located in, IDA PMID:15700273
- Dgki (diacylglycerol kinase, iota): located in, IDA PMID:21119615
- Dlg4 (discs large MAGUK scaffold protein 4): located in, IDA PMID:19730411; IEA; ISO
- Git1 (GIT ArfGAP 1): located in, IDA PMID:12629171
- Gria1 (glutamate ionotropic receptor AMPA type subunit 1): is active in, ISO | located in, IDA PMID:19730411
- Gria2 (glutamate ionotropic receptor AMPA type subunit 2): located in, IDA PMID:10856222
- Grin1 (glutamate ionotropic receptor NMDA type subunit 1): located in, IDA PMID:19730411
- Grip1 (glutamate receptor interacting protein 1): located in, IDA PMID:9069286
- Homer1 (homer scaffold protein 1): located in, IDA PMID:9069287
- Igsf11 (immunoglobulin superfamily, member 11): located in, IMP PMID:26595655
- Lrrtm1 (leucine rich repeat transmembrane neuronal 1): located in, IDA PMID:19285470
- Lrrtm2 (leucine rich repeat transmembrane neuronal 2): located in, IDA PMID:19285470
- Met (MET proto-oncogene, receptor tyrosine kinase): located in, IDA PMID:16861928
- Neto1 (neuropilin and tolloid like 1): located in, IEA; ISO
- Nlgn1 (neuroligin 1): located in, IC PMID:17582332; NAS PMID:17582332; IC PMID:19730411
- Nlgn2 (neuroligin 2): located in, IDA PMID:19914352
- Nlgn3 (neuroligin 3): located in, IDA PMID:17897391; IDA PMID:19914352; ISO
- Ntm (neurotrimin): located in, IDA PMID:12373100
- Ntrk2 (neurotrophic receptor tyrosine kinase 2): located in, IDA PMID:17079678
- Palld (palladin, cytoskeletal associated protein): located in, IDA PMID:11438925
- Pick1 (protein interacting with PRKCA 1): located in, IDA PMID:10027300
- Ptprf (protein tyrosine phosphatase, receptor type, F): located in, IDA PMID:15750591
- Rab3gap1 (RAB3 GTPase activating protein catalytic subunit 1): located in, IDA PMID:19730411
- Rapgef4 (Rap guanine nucleotide exchange factor 4): located in, IDA PMID:19734897
- Shank1 (SH3 and multiple ankyrin repeat domains 1): located in, ISS; IEA; ISO
- Slc17a6 (solute carrier family 17 member 6): is active in, IBA | located in, IDA PMID:16519671; IEA
- Slc17a7 (solute carrier family 17 member 7): is active in, IBA | located in, IDA PMID:16519671; IDA PMID:19730411; IDA PMID:19914352; IEA; 1 more
- Slc17a8 (solute carrier family 17 member 8): is active in, IBA | located in, IDA PMID:16519671; IEA
- Srpx2 (sushi-repeat-containing protein, X-linked 2): located in, IDA PMID:24179158
- Syndig1 (synapse differentiation inducing 1): is active in, IBA | located in, IDA PMID:20152115
- Syp (synaptophysin): located in, IDA PMID:19730411; ISO
- Syt1 (synaptotagmin 1): located in, IDA PMID:19730411
- Syt11 (synaptotagmin 11): located in, IDA (part of hippocampal neuron) PMID:22960622
- Unc13a (unc-13 homolog A): located in, IDA PMID:19730411

Genes annotated directly: located in, ISO (7):
- Fmr1 (fragile X messenger ribonucleoprotein 1)
- Itga3 (integrin subunit alpha 3)
- Elfn1 (extracellular leucine-rich repeat and fibronectin type III domain containing 1)
- Lrrc4 (leucine rich repeat containing 4)
- Pde4b (phosphodiesterase 4B)
- Eif4e (eukaryotic translation initiation factor 4E)
- Fgfr2 (fibroblast growth factor receptor 2)

Complexes and other annotated entities (2):
- NLGN1(+SSA+SSB) - NRXN1-beta(-SS4) complex: located in, NAS PMID:17582332
- NLGN1(-SSA-SSB) - NRXN1-beta(-SS4) complex: located in, NAS PMID:17582332

Further genes annotated to more specific terms (57):
Adgrb3 Atp2b2 Atp2b3 C1ql1 C1ql2 Cadm3 Cadps2 Calb2 Cbln1 Cbln3 Chd4 Cntn6 Ctnna2 Elavl2 Epb41l1 Gnao1 Gnb2 Gnb5 Gng7 Gpm6a Gria3 Grid2 Grid2ip Grin2a Grin2b
Grm4 Grn Itgb1 Kcnh1 Kcnj3 Kcnj6 Kcnj9 Mgll Ogt P2rx2 P2rx4 P2rx6 Pclo Pfn1 Picalm Plxna4 Plxnc1 Scn8a Sema3a Shisa6 Shisa7 Slc16a7 Slc1a6 Slc6a9 Snap91
Sort1 Stxbp1 Susd4 Synj1 Tmem240 Unc13c Ywhah

Identifier: GO:0060076
Parent terms: is a synapse
Child terms with annotated genes: parallel fiber to Purkinje cell synapse (43); asymmetric, glutamatergic, excitatory synapse (20)
